# ephb3

Organism: Homo sapiens
Source: Harmonizome dataset GeneRIF Biological Term Annotations
Set type: biological term
Association: gene-biological term associations from literature-supported statements describing functions of genes
Measurement: association by literature curation

EPH receptor B3. Ephrin receptors and their ligands, the ephrins, mediate numerous developmental processes, particularly in the nervous system. Based on their structures and sequence relationships, ephrins are divided into the ephrin-A (EFNA) class, which are anchored to the membrane by a glycosylphosphatidylinositol linkage, and the ephrin-B (EFNB) class, which are transmembrane proteins. The Eph family of receptors are divided into two groups based on the similarity of their extracellular domain sequences and their affinities for binding ephrin-A and ephrin-B ligands. Ephrin receptors make up the largest subgroup of the receptor tyrosine kinase (RTK) family. This gene encodes a receptor for ephrin-B family members. [provided by RefSeq, Mar 2010] (NCBI Entrez Gene Database, 2049)

Genes (10):
- AFDN (afadin, adherens junction formation factor)
- AKT1 (AKT serine/threonine kinase 1)
- EPHB2 (EPH receptor B2)
- EPHB3 (EPH receptor B3)
- EPHB6 (EPH receptor B6)
- MASP1 (MBL associated serine protease 1)
- PPP2CA (protein phosphatase 2 catalytic subunit alpha)
- RACK1 (receptor for activated C kinase 1)
- RYK (receptor like tyrosine kinase)
- SST (somatostatin)
